Compound: 1,2,4-Triazolo[4,3-b]pyridazine, 3-(3-nitrophenyl)-6-(1-piperidinyl)-
Species: Homo sapiens
Database: DSigDB
Evidence: kinase inhibitor profiling, Roche panel

Targets (3):
- HIPK2 (homeodomain interacting protein kinase 2): Ki 12.5893 nM
- CDC7 (cell division cycle 7): Ki 6.30957 nM
- CLK4 (CDC like kinase 4): Ki 10.0 nM
